Relations of Homo sapiens RERG in curated interaction databases, through Pathway Commons

RERG interacts with ARHGEF17 (IntAct/BioGRID) [PMID 28514442, 33961781]; DDX39A (BioGRID) [PMID 32393512].